Gene list: GOLD domain
Species: Saccharomyces cerevisiae
Database: YeastEnrichr library InterPro Domains 2019
Set type: genes whose proteins contain a domain or belong to a family

Genes (9):
- ERP6 (Erp6p)
- ERP2 (Erp2p)
- ERP1 (Erp1p)
- ERP5 (Erp5p)
- ERV25 (Erv25p)
- ERP3 (Erp3p)
- RRT6 (Rrt6p)
- EMP24 (Emp24p)
- ERP4 (Erp4p)
